Organism: Mus musculus
Source: Gene Ontology annotations
Aspect: biological process
Evidence codes: IEA electronic annotation; IMP mutant phenotype; ISO sequence orthology; ISS sequence or structural similarity

Genes annotated directly (6):
- Gnat1 (G protein subunit alpha transducin 1): involved in, ISS
- Gnat2 (G protein subunit alpha transducin 2): involved in, IEA; ISO
- Gnb3 (guanine nucleotide binding protein (G protein), beta 3): involved in, IMP PMID:23516284
- Pde6c (phosphodiesterase 6C, cGMP specific, cone, alpha prime): involved in, IEA; ISO
- Rgs9 (regulator of G-protein signaling 9): involved in, ISO
- Rho (rhodopsin): involved in, ISS

GO term: transducin-mediated opsin signaling pathway
A G protein-coupled receptor signaling pathway that starts with an opsin molecule being activated by a photon. Opsins include rhodopsin and others visual receptors bind heterotrimeric transducin G proteins upon activation. Activated transducin alpha-subunit activates cGMP phosphodiesterase, which breaks down cGMP. The decrease in cGMP concentration leads to closure of cGMP-gated (CNG) channels, blockage of Na+ influx, and hyperpolarization of photoreceptor plasma membrane, leading to transmission of signal through synapses. The signal is terminated by phosphorylation of the C-terminal tail of rhodopsin by rhodopsin kinase to allow arrestin to bind and block G protein binding. Typical examples are rhabdomeric photoreceptors in the eyes of deuterostomes.
Identifier: GO:0141190
Synonyms: cGMP-mediated opsin signaling pathway; ciliary opsin-mediated signaling pathway; cyclic-GMP-mediated opsin signaling pathway; cyclic-nucleotide-mediated opsin signaling pathway; Gt-mediated opsin signaling pathway
Parent terms: is a G protein-coupled opsin signaling pathway
